PMC3103888__F1
Homo sapiens, Harmonizome dataset PFOCR Pathway Figure Associations 2024

TIRs signaling pathway (Pathway Figure Optical Character Recognition, )

Study: PMC3103888
Link: https://pfocr.wikipathways.org/figures/PMC3103888__F1.html
Set type: pathway
Association: protein-pathway associations extracted from figures in published literature
Measurement: association by literature curation

Genes (15):
TLR5, TLR10, TLR9, TBK1, IRAK1, IL6, IRF3, TLR7, TLR3, TLR8, TLR1, TLR4, TLR6, MYD88, TLR2
